# ZIC4 (Zic family zinc finger 4)

Organism: Homo sapiens
Source: ChEA3 tissue library, fibroblast
Content: genes co-expressed with the factor in samples of this tissue

Co-expressed genes (300):
SPDEF, RP11-373N22.4, ELOCP30, GSTM2P1, ZIC1, AC005154.8, RP11-184B22.2, IRX6, CH25H, BMP3, KRT18P35, RP11-326I11.1, NRN1, CNTN3, STAT4, RP11-166O4.4, ISLR, RP11-170L3.4, CYBRD1, C11orf52, C8orf89, TEF, JDP2, PTPN20CP, FBLN7,
C11orf87, MYO1D, IGFBP3, TMEM119, AC006539.3, COL1A2, EMILIN2, LAMB2, TENM2, HTRA1, ATP8B2, UBL3, FKBP9, SGCD, HOXD4, TAFA5, XG, FBLN2, ADAMTSL1, PAM, CERCAM, KCNK2, GABRE, PLPP3, AC005779.2,
CCDC80, CYTH3, SLIT3, IRX5, CLEC20A, AC138969.4, CTSZ, GOLGA8UP, MRC2, PTPRM, GOLGA6B, NBR1, SETD7, COL8A2, RXRA, LOX, MDFIC, ADCY7, ESYT2, NEK7, RECK, ENPP2, TRAK1, SNHG28, GREM2,
ALDH3A2, EN1, ALPK2, KNOP1P5, NFIX, COL8A1, CTC-308K20.4, PLA2R1, AC069282.6, BTN3A3, EHBP1L1, EFCAB8, GRIA3, HOXD8, RCN3, METRNL, SASH1, ALDH1L2, WIPF1, COL12A1, TBC1D10C, STAC, HOXC6, NUTM2D, SNX9,
ARHGAP35, CNOT12, PDGFRB, PTP4A1P1, RARG, CH17-260O16.1, TIMP2, LRRC15, MTCL1, MAP3K3, TTC7A, VGLL3, COL16A1, TBC1D5, MKX, FOXD1, HOXC4, NUCB1, LRP1, TUBA3GP, COPZ2, NAT8, STPG3, VASN, TBC1D3L,
NDST1, LAMP1, MYO1A, RP11-1212A22.4, TESK2, NPIPA1, ZHX3, CD99L2, CD109, SLC35E2B, PHF13, ZCCHC24, ARHGAP29, EVC, RP4-744I24.4, BMPER, SP3, SLC6A7, SSC5D, FBN1, PGBP, CTDSP1, FN1, SPTA1, MALT1,
SLC22A24, PKD1, SPATA31F1, ADAMTS2, NFE2L1, RP11-134G8.6, VSTM4, WDTC1, ADAM28, GPNMB, ADAM33, STAT6, COL5A1, NIPAL2, AHRR, IRX1, ATP10A, HERC2P2, AP000619.5, RBMS1, SORCS2, BACE1, AHNAK2, RIPK3, CYP19A1,
TNRC18, ADAMTS5, LAMA4, COG3, BTN1A1, RP11-402P6.15, ABCA2, MOXD1, AC009336.19, PDIK1L, MTURN, ARHGEF40, LOXL4, CPXM2, APLP2, TWIST2, PRRX1, FLRT2, TGM7, COL6A2, B3GNT9, FAM90A1, ITGBL1, AP001425.14, NUTM2A,
TNS2, ZBTB47, ITGA11, LCN6, FNDC3CP, MAP1LC3BP1, ADGRA2, FERD3L, OPLAH, ANP32CP, SPPL2B, CICP18, MYOF, ZMYND11, MXRA7, RAB23, RP11-314A15.2, MMP2, GABRR3, MXRA5, TRPC7, FYN, CTIF, NEK9, HOXC8,
FGFRL1, THNSL2, PTPN13, MFAP5, RAB11FIP5, CSMD2, SKI, CITED2, OR4D11, SLC38A8, DUX4L35, AC016727.3, NCOA2, COL3A1, MYADML2, FSTL1, ZNF101P1, ARHGEF2, TGFBR3, FOXD4L4, KCNK4, RP11-638L3.2, RABGAP1, OR11H4, COL6A1,
RP11-983G14.5, RP11-81M19.1, PLEKHM2, RP3-492P14.2, USP17L18, RP11-61D1.3, AC092646.1, RP13-977E11.1, SALL4P2, TARS2P1, OR4A46P, REXO1L12P, AGGF1P4, CTD-2343P13.1, PRSS58, ANKRD26P2, UGT2B25P, OR52E6, FAM90A24, BECN1P2, FKBP10, TRAM2, RP1-300I2.2, SNED1, OR4K1,
RP11-321E2.8, C7orf33, OR4C9P, ADM2, OR10T2, RP11-810K23.10, FAM90A2P, ANHX, HSPG2, ACE, HOXC5, CT45A2, RP1-272E8.2, CH507-236L23.4, CSHL1, RP4-555N2.4, VN1R9P, FAM90A14, HSPB7, RP11-126O22.4, RP11-382F24.1, NAGLU, OR6C74, CYP11B2, TRIM43CP
